Organism: Dictyostelium discoideum
Source: Gene Ontology annotations
Aspect: molecular function
Evidence codes: IEA electronic annotation

Genes annotated directly (1):
- DDB_G0291301: enables, IEA

GO term: sarcosine oxidase activity
Catalysis of the reaction: H2O + O2 + sarcosine = formaldehyde + glycine + H2O2.
Identifier: GO:0008115
Parent terms: is a oxidoreductase activity, acting on the CH-NH group of donors, oxygen as acceptor
